microRNA set: molybdopterin adenylyltransferase activity (GO:0061598)
Species: Mus musculus
Database: miEAA, GO Annotations indirect mature

microRNAs (1):
mmu-miR-340-5p
